Set: GO analysis
Species: Homo sapiens
Database: Enrichr library Enrichr Users Contributed Lists 2020
Set type: gene lists contributed by users
Resource: https://maayanlab.cloud/Enrichr

Genes (389):
SMO, MTOR, MAPK11, CLDN18, PIK3R1, TBX19, SOCS1, SGK3, AACS, FOXO3, HOXA5, IKBKE, ASXL2, AP3M2, PWWP2A, ABCG2, ENY2, NFATC1, HACE1, RHOT1, ATOH8, TIMP3, JAK2, VWCE, EPHA5,
DHFR, PPARA, CD276, VAMP4, PRKDC, FOXJ3, MAP2K1, DLL1, SERPINB5, SLC7A11, SESN1, CDKN1A, CCNG1, MEF2D, VIM, WNT1, CTCF, ITCH, DTL, CDC14C, SLC7A6, FGFR3, TUSC2, GLCCI1, NLK,
HSP90B2P, RHOBTB1, LIF, DHFR2, PEX11G, CDC14B, MARK1, APAF1, HERC6, TBP, NCOA3, COL1A2, CADM1, ZEB1, MMP13, TGFBR2, NOTCH2, TIA1, ST14, ELAVL1, KIF22, BMF, STAT3, COMMD3-BMI1, GATA6,
RP2, AKT3, MED28, JAG1, FGF20, MARCKS, KLK10, PTEN, MYCN, GTF2H1, RHOA, CFL2, RECK, MSH2, CDC25A, ERRFI1, TLR4, CCND1, RAD54L, BMP7, HDAC6, NTRK3, TYMS, CORO2B, ATM,
JARID2, AXIN2, CXCR4, AKT1, TPI1, MECP2, IL6R, PRRG4, FMR1, TRIB1, DNMT3B, RAB11FIP1, HERPUD2, DNMT3A, THBS1, POLE2, IGF2BP1, FAM3C, TACC2, CCKBR, MMP16, HOXD10, FZD3, PMS1, CDKN1B,
CLOCK, SATB2, HIPK3, HSDL2, YWHAZ, TBK1, UBAP2, TJP1, RAB6B, LRRFIP1, SLC35B3, DNMT1, YPEL2, FUNDC2, CPAP, TNRC6A, API5, JAK1, ALDOA, CDKN1C, SLC16A10, HES1, PTPRD, APC, CDKN3,
CCNE1, YAP1, CDX2, ATP11A, SOD2, MEP1A, TFPI2, FNDC3B, MR1, CYP1B1, LDOC1, LTB, FAS, SLC35A1, LATS2, HSPA1A, BAP1, CASP8AP2, BACH2, PRR15, PRIM1, NR4A2, FBXW7, AP2M1, COL15A1,
MIF, VMP1, ENTPD4, ETS1, PTP4A1, BCL2L2, GNAI2, CDK6, ROBO1, RPS6KA5, RERE, FOXP3, TRIM14, EGLN3, HSP90B1, SOX5, EIF4G2, APP, RPTOR, OMA1, CCNA2, NFIX, CREBL2, PNN, RABGAP1L,
RARG, BBC3, ACTR1A, EFNA3, MEIS1, JUN, MNT, PPP2R2A, TNF, CCNJ, SIRT1, G6PC3, SDCBP2, ICAM1, OSGEPL1, SKAP2, UBE2I, BTG2, COL2A1, NR1I2, ATP1A2, PDIK1L, VEGFA, ADAM17, KIT,
RAD51C, WNK1, RAB21, FOXO1, ZEB2, STX12, SOCS5, ABL1, BRCA1, BACE1, VPS45, RB1, ERBB4, NOTCH1, MCL1, SLC45A3, MPRIP, XPO6, RCOR1, KRT7, RAD21, MET, PDCD6IP, VAV3, ITGA5,
NDRG3, COL4A1, SOCS3, MAX, PLEKHA4, CLASP2, TM6SF1, MAPK7, TGFBR1, NFIB, ELMO2, TIMELESS, CEP63, LAMC1, SUFU, MCM10, BNIP3L, STAT5A, CTNNBIP1, UGP2, BMP2K, RUNX1, FBN1, DAD1, TPD52L2,
DMTF1, AXL, TAF12, GALNT10, DUSP2, RABIF, FOXP1, WNT10B, OSMR, TMT1A, WIPF1, PLAU, STAT1, PDCD4, CEBPB, NCAM1, CCNJL, BCL2L1, SPI1, WDR37, UGDH, ABCA1, KLF4, BTRC, NOTCH4,
MITF, MYB, TP63, E2F1, C8orf44-SGK3, CXCL12, BLMH, COL13A1, PA2G4, COL3A1, E2F3, CS, DDX6, COL1A1, CAMTA1, COL4A2, GRN, BACH1, KLHL20, USF2, AGTR1, HOXA1, GOLGA5, SPARC, TRIM71,
ANK2, MAFB, ACTA2, MTAP, MYD88, GOLPH3L, MATR3, RNASEL, PBLD, FADD, NOG, CD44, TGFB2, RAB9B, RDX, ESR1, SP1, NUMBL, PELI1, CLIC4, PPARG, TPM1, HMGA2, NT5DC1, WDR82,
KLK1, BMI1, WT1, BMPR2, MAP3K3, PHKB, POU4F2, ABCB1, PALM, FOS, SLC7A1, MEOX2, AKT2, SMAD2, VEZT, MMP1, MCPH1, TTYH3, MAP3K12, FANCD2, CDC42, UHRF1, SMC1A, PLK1, CFH,
HDHD2, TUBA1A, ECHDC1, TDG, NFATC2IP, CSF1, ZBTB20, CHFR, DDIT4, ANXA11, BCL2, ADCY6, EBP, KRAS
